MAPK1 (mitogen-activated protein kinase 1) (part 2 of 2)
Homo sapiens, KEA3, STRING library

Content: functional partners from STRING

Associated proteins, continued:
LCP2, LDB3, LDHA, LDHAL6A, LDHAL6B, LDHB, LDLR, LEF1, LEMD3, LEO1, LEP, LEPR, LGALS1, LGALS3, LGALS4, LGI1, LGR5, LHB, LHCGR, LHX3, LIF, LIFR, LIG4, LILRA2, LIM2,
LIMCH1, LIMD1, LIMK1, LIMK2, LIMS1, LIMS2, LIMS3, LIMS4, LIN28A, LIPE, LMAN1, LMCD1, LMLN, LMNA, LMNB1, LMNB2, LMNTD1, LMNTD2, LMO2, LMO7, LMOD1, LMTK2, LMTK3, LNX2, LONRF2,
LOX, LPAR1, LPAR2, LPAR3, LPL, LPP, LRBA, LRP1, LRP1B, LRP5, LRP6, LRPAP1, LRRC4, LRRC47, LRRK1, LRRK2, LSM5, LSP1, LTA, LTA4H, LTB4R, LTK, LY6G6F, LY96, LYG2,
LYN, LYVE1, LYZ, MACF1, MADD, MAF, MAFA, MAFG, MAGI1, MAGI2, MAGI3, MAGIX, MAGOH, MAGOHB, MAK, MALRD1, MALT1, MAMDC4, MAN2B1, MAOA, MAOB, MAP1A, MAP1B, MAP1LC3A, MAP1LC3B,
MAP1S, MAP2, MAP2K1, MAP2K2, MAP2K3, MAP2K4, MAP2K5, MAP2K6, MAP2K7, MAP3K1, MAP3K10, MAP3K11, MAP3K12, MAP3K13, MAP3K14, MAP3K19, MAP3K2, MAP3K20, MAP3K21, MAP3K3, MAP3K4, MAP3K5, MAP3K6, MAP3K7, MAP3K8,
MAP3K9, MAP4K1, MAP4K2, MAP4K3, MAP4K4, MAP4K5, MAPK10, MAPK11, MAPK12, MAPK13, MAPK14, MAPK15, MAPK3, MAPK4, MAPK6, MAPK7, MAPK8, MAPK8IP1, MAPK8IP2, MAPK8IP3, MAPK9, MAPKAP1, MAPKAPK2, MAPKAPK3, MAPKAPK5,
MAPRE1, MAPRE2, MAPRE3, MAPT, MARCKS, MARK1, MARK2, MARK3, MAST1, MATK, MAU2, MAVS, MAX, MAZ, MB, MBNL1, MBP, MC1R, MC4R, MCAM, MCAT, MCF2, MCL1, MCM2, MCM3,
MCM4, MCM5, MCM6, MCM7, MCM8, MCM9, MCMDC2, MDK, MDM2, MDM4, MEAF6, MECOM, MECP2, MED1, MED14, MED18, MED20, MED23, MED28, MED29, MEF2A, MEF2B, MEF2C, MEF2D, MEFV,
MEIOSIN, MELK, MEN1, MERTK, MEST, MET, METAP1, METAP2, METRN, METTL14, METTL3, MFAP1, MFAP3L, MFAP4, MFGE8, MFN2, MGAM, MGMT, MGST1, MIB1, MIB2, MICAL1, MICAL2, MICOS10, MIDEAS,
MIF, MINK1, MISO1, MITF, MKI67, MKKS, MKNK1, MKNK2, MKRN2OS, MLANA, MLH1, MLKL, MLST8, MMD, MME, MMP1, MMP10, MMP11, MMP12, MMP13, MMP14, MMP15, MMP16, MMP17, MMP2,
MMP20, MMP24, MMP25, MMP27, MMP3, MMP7, MMP8, MMP9, MNDA, MNMIP1, MOG, MOK, MORF4L1, MORF4L2, MOS, MPC1, MPHOSPH8, MPL, MPO, MPP2, MPPE1, MPRIP, MRAP, MRAS, MRC1,
MRPL11, MRPL44, MRPS5, MRTFA, MSH2, MSH6, MSN, MST1, MST1R, MSTN, MSX1, MSX2, MT-CO2, MT1A, MT1B, MT1E, MT1F, MT1G, MT1H, MT1M, MT1X, MT2A, MT3, MT4, MTA1,
MTDH, MTF1, MTHFD1, MTHFD1L, MTMR1, MTOR, MTPN, MTREX, MTUS1, MUC1, MUC4, MUC5AC, MUC5B, MUS81, MUSK, MX1, MYB, MYBL2, MYC, MYCBP2, MYCN, MYD88, MYEF2, MYF5, MYF6,
MYH1, MYH10, MYH11, MYH13, MYH14, MYH15, MYH2, MYH3, MYH4, MYH6, MYH7, MYH7B, MYH8, MYH9, MYL1, MYL10, MYL11, MYL12A, MYL12B, MYL2, MYL3, MYL4, MYL5, MYL6, MYL6B,
MYL7, MYL9, MYLK, MYLK2, MYLK3, MYLK4, MYO18A, MYO18B, MYO1G, MYO5A, MYO5B, MYO5C, MYO6, MYO9A, MYO9B, MYOCD, MYOD1, MYOG, MYT1, MZF1, NAA15, NAA16, NAB2, NACA, NACA2,
NACC1, NACC2, NAIP, NAMPT, NANOG, NAPRT, NAV1, NBEA, NBEAL1, NBEAL2, NBPF1, NBPF12, NBR1, NCAM1, NCAM2, NCBP1, NCBP2, NCBP2L, NCF1, NCF2, NCF4, NCK1, NCK2, NCKAP1, NCKAP1L,
NCOA1, NCOA3, NCOR1, NCOR2, NCR3, NDE1, NDEL1, NDRG1, NDUFA13, NEB, NECTIN1, NEDD4, NEDD4L, NEDD8, NEDD9, NEFH, NEFL, NEFM, NEK1, NEK10, NEK11, NEK2, NEK3, NEK4, NEK5,
NEK6, NEK7, NEK8, NEK9, NELFB, NELFCD, NEO1, NES, NET1, NEUROG3, NF1, NF2, NFASC, NFAT5, NFATC1, NFATC2, NFATC3, NFATC4, NFE2, NFE2L1, NFE2L2, NFKB1, NFKB2, NFKBIA, NFKBIB,
NFKBID, NFKBIE, NFKBIL1, NFKBIZ, NFRKB, NFYA, NGB, NGDN, NGEF, NGF, NGFR, NHERF1, NHERF2, NHLH1, NHLRC3, NIBAN2, NID1, NIM1K, NISCH, NKPD1, NKRF, NKX2-1, NKX2-5, NLN, NLRC4,
NLRP1, NLRP12, NLRP3, NLRX1, NME1, NME1-NME2, NME2, NME3, NME4, NME5, NME6, NME7, NME8, NME9, NMNAT1, NOBOX, NOD1, NOD2, NOG, NOM1, NONO, NOP53, NOS1, NOS2, NOS3,
NOTCH1, NOTCH2, NOTCH2NLA, NOTCH3, NOX1, NOX3, NOX4, NOX5, NOXA1, NPC2, NPDC1, NPEPPS, NPHS1, NPM1, NPPA, NPPB, NPR1, NPR2, NPR3, NPS, NPY, NPY1R, NPY2R, NQO1, NR0B1,
NR0B2, NR1H4, NR1I2, NR2E1, NR2F1, NR2F2, NR3C1, NR3C2, NR4A1, NR4A2, NR5A1, NRARP, NRAS, NRCAM, NRG1, NRG2, NRG3, NRIP1, NRL, NRP1, NSF, NT5E, NTF3, NTF4, NTMT1,
NTN1, NTN4, NTRK1, NTRK2, NTRK3, NTS, NUAK1, NUAK2, NUCB1, NUCLEOLIN, NUDT12, NUDT9, NUMA1, NUP107, NUP153, NUP214, NUP37, NUP58, NUP62, NVL, OBSCN, OCLN, ODC1, OGA, OGT,
OLIG2, OLR1, ONECUT1, OPA1, OPRD1, OPRK1, OPRL1, OPRM1, OPTN, ORM2, OSCAR, OSM, OSMR, OSR2, OTUB1, OXNAD1, OXSR1, OXT, OXTR, P2RX1, P2RX3, P2RX4, P2RX7, P2RY1, P2RY12,
P2RY13, P2RY14, P2RY2, P2RY4, P2RY6, P2RY8, P4HB, PA2G4, PAAF1, PABPC1, PABPC3, PABPC4, PADI2, PAEP, PAF1, PAFAH1B1, PAFAH1B2, PAG1, PAK1, PAK2, PAK3, PAK4, PAK5, PALS1, PAM16,
PAPSS1, PARD3, PARK7, PARP1, PARP2, PARVA, PASK, PATJ, PAX2, PAX3, PAX5, PAX6, PAX7, PAX8, PBK, PBRM1, PBX1, PBX3, PC, PCBP1, PCBP2, PCBP3, PCBP4, PCID2, PCK2,
PCLAF, PCMT1, PCMTD1, PCMTD2, PCSK1, PCSK5, PCSK6, PCSK9, PCYT1A, PCYT1B, PDCD1LG2, PDCD4, PDCD6, PDCD6IP, PDE3B, PDE4A, PDE4B, PDE4C, PDE4D, PDE5A, PDE6B, PDGFA, PDGFB, PDGFC, PDGFD,
PDGFRA, PDGFRB, PDHB, PDIA3, PDIK1L, PDK1, PDK2, PDK3, PDK4, PDP1, PDP2, PDPK1, PDXK, PDYN, PDZK1IP1, PEA15, PEBP1, PEBP4, PECAM1, PEF1, PEG3, PELP1, PEPD, PER1, PER2,
PER3, PEX1, PEX6, PF4, PFDN2, PFKM, PFN1, PFN2, PFN4, PGF, PGGT1B, PGK1, PGK2, PGM1, PGM2, PGR, PGS1, PHACTR1, PHACTR2, PHACTR3, PHACTR4, PHB1, PHB2, PHC3, PHEX,
PHF1, PHKA2, PHKG1, PHKG2, PHLPP1, PHLPP2, PI3, PI4K2A, PI4KA, PI4KB, PIAS1, PIAS2, PIAS3, PIAS4, PICALM, PICK1, PIDD1, PIGG, PIH1D1, PIK3AP1, PIK3C2A, PIK3C2B, PIK3C2G, PIK3C3, PIK3CA,
PIK3CB, PIK3CD, PIK3CG, PIK3R1, PIK3R2, PIK3R3, PIK3R4, PIK3R5, PIKFYVE, PIM1, PIM2, PIM3, PIN1, PINK1, PIP4K2A, PIP4K2B, PIP5K1C, PKD2, PKDCC, PKDREJ, PKM, PKMYT1, PKN1, PKN2, PKN3,
PLA1A, PLA2G10, PLA2G12A, PLA2G12B, PLA2G1B, PLA2G2A, PLA2G2C, PLA2G2D, PLA2G2E, PLA2G2F, PLA2G3, PLA2G4A, PLA2G4B, PLA2G4C, PLA2G4D, PLA2G4E, PLA2G4F, PLA2G5, PLA2G6, PLAAT3, PLAC8, PLAG1, PLAGL2, PLAT, PLAU,
PLAUR, PLCB1, PLCB2, PLCB3, PLCB4, PLCD1, PLCD3, PLCD4, PLCE1, PLCG1, PLCG2, PLCH1, PLCH2, PLCL1, PLCL2, PLCZ1, PLD1, PLD2, PLD6, PLEC, PLEK, PLEKHA5, PLEKHA7, PLG, PLIN1,
PLIN2, PLK1, PLK3, PLOD1, PLS3, PMAIP1, PML, PMPCB, PMS2, PNCK, PNOC, PNPLA2, PNPLA6, PNPLA7, POGZ, POLDIP2, POLE2, POLI, POLM, POLR1A, POLR1C, POLR2A, POLR2C, POLR3A, POMC,
POSTN, POTEE, POTEF, POTEI, POTEJ, POU2F1, POU5F1, PP2D1, PPA1, PPARA, PPARD, PPARG, PPARGC1A, PPCDC, PPEF1, PPEF2, PPIA, PPIB, PPID, PPIF, PPIG, PPIL2, PPIP5K1, PPIP5K2, PPL,
PPM1A, PPM1B, PPM1D, PPM1E, PPM1F, PPM1G, PPM1K, PPM1L, PPM1N, PPP1CA, PPP1CB, PPP1CC, PPP1R10, PPP1R12A, PPP1R12B, PPP1R12C, PPP1R14A, PPP1R15A, PPP1R15B, PPP1R16A, PPP1R16B, PPP1R1B, PPP1R27, PPP1R9B, PPP2CA,
PPP2CB, PPP2R1A, PPP2R1B, PPP2R2A, PPP2R2B, PPP2R2C, PPP2R2D, PPP2R5B, PPP2R5C, PPP2R5D, PPP3CA, PPP3CB, PPP3CC, PPP3R1, PPP3R2, PPP4C, PPP4R3A, PPP5C, PPP5D1P, PPP6C, PPRC1, PPTC7, PPY, PRAME, PRDM10,
PRDM14, PRDM16, PRDM2, PRDX1, PRDX2, PRDX3, PRDX4, PRDX5, PRDX6, PREX1, PREX2, PRF1, PRICKLE1, PRICKLE2, PRICKLE3, PRICKLE4, PRKAA1, PRKAA2, PRKAB1, PRKACA, PRKACB, PRKACG, PRKAG1, PRKAG2, PRKAG3,
PRKAR1A, PRKAR1B, PRKAR2A, PRKAR2B, PRKCA, PRKCB, PRKCD, PRKCE, PRKCG, PRKCH, PRKCI, PRKCQ, PRKCZ, PRKD1, PRKDC, PRKG1, PRKG2, PRKN, PRKRA, PRKX, PRL, PRLR, PRMT1, PRMT5, PRNP,
PROCR, PROK1, PROK2, PROKR2, PROM1, PRP4K, PRPF19, PRPH, PRPS1, PRPS1L1, PRPS2, PRPSAP1, PRR13, PRR16, PRRT2, PRSS3P2, PRTG, PRTN3, PSEN1, PSKH1, PSKH2, PSMA2, PSMA6, PSMC6, PSMD1,
PSMD10, PSMD2, PSMD5, PSME4, PSTPIP1, PSTPIP2, PTAFR, PTBP1, PTCH1, PTCH2, PTEN, PTF1A, PTGDR, PTGER1, PTGER3, PTGER4, PTGES, PTGES2, PTGES3, PTGIS, PTGS1, PTGS2, PTH, PTH1R, PTHLH,
PTK2, PTK2B, PTK6, PTK7, PTN, PTP4A3, PTPA, PTPDC1, PTPN1, PTPN11, PTPN12, PTPN13, PTPN14, PTPN18, PTPN2, PTPN20, PTPN21, PTPN22, PTPN23, PTPN3, PTPN4, PTPN5, PTPN6, PTPN7, PTPN9,
PTPRA, PTPRB, PTPRC, PTPRD, PTPRE, PTPRF, PTPRG, PTPRH, PTPRJ, PTPRK, PTPRM, PTPRN, PTPRN2, PTPRO, PTPRQ, PTPRR, PTPRS, PTPRT, PTPRU, PTPRZ1, PTRH2, PTS, PTTG1, PUM1, PUM2,
PURA, PVALB, PWWP2B, PXN, PYCARD, PYCR1, PYCR2, PYCR3, PYGB, PYGM, PYY, QKI, RAB11A, RAB11B, RAB12, RAB14, RAB1A, RAB1B, RAB25, RAB2A, RAB2B, RAB39A, RAB39B, RAB40AL, RAB41,
RAB42, RAB4A, RAB4B, RAB5A, RAB5B, RAB6A, RAB6B, RAB7A, RAB7B, RABEP1, RABEPK, RABGEF1, RABGGTB, RABL2A, RABL2B, RAC1, RAC2, RAC3, RACK1, RAD1, RAD51, RAD51B, RAD51C, RAD51D, RAF1,
RAG1, RAG2, RAI14, RALA, RALB, RALGAPA1, RALGAPA2, RALGDS, RALGPS1, RALGPS2, RALY, RALYL, RAN, RANBP1, RANBP2, RANBP9, RAP1A, RAP1B, RAP1GAP, RAP1GAP2, RAP2A, RAP2B, RAP2C, RAPGEF1, RAPGEF2,
RAPGEF3, RAPGEF4, RAPGEF6, RARA, RARB, RARG, RARRES2, RARS1, RASA1, RASA2, RASA3, RASD1, RASD2, RASGEF1B, RASGRF1, RASGRF2, RASGRP1, RASGRP2, RASGRP3, RASGRP4, RASL10A, RASL10B, RASL11A, RASL11B, RASL12,
RAVER1, RB1, RB1CC1, RBCK1, RBFOX3, RBL1, RBL2, RBM17, RBM23, RBM3, RBM34, RBM39, RBM8A, RBMX2, RBPJ, RBSN, RBX1, RCAN1, RCC1, RDX, RECK, REL, RELA, RELB, RELN,
REM1, REM2, REN, RERE, RERG, RERGL, RESP18, REST, RET, RETN, RFFL, RFK, RFXANK, RGCC, RGL1, RGPD2, RGS1, RGS10, RGS11, RGS13, RGS14, RGS16, RGS17, RGS18, RGS19,
RGS2, RGS20, RGS22, RGS3, RGS4, RGS6, RGS7, RHAG, RHBDF1, RHBDF2, RHBDL3, RHD, RHEB, RHEBL1, RHO, RHOA, RHOB, RHOBTB1, RHOBTB2, RHOBTB3, RHOC, RHOD, RHOF, RHOG, RHOH,
RHOJ, RHOQ, RHOT1, RHOT2, RHOU, RHOV, RICTOR, RIGI, RIN1, RIOK2, RIPK1, RIPK2, RIPK3, RIPK4, RIT1, RIT2, RMDN3, RNASE1, RNASE2, RNASE3, RNASEL, RNASET2, RND1, RND2, RND3,
RNF19A, RNF216, RNF220, RNF31, RNF8, RNH1, RNLS, RNPEP, ROBO3, ROCK1, ROCK2, ROM1, ROR1, ROR2, RORA, RORC, ROS1, RPAP3, RPL13A, RPL5, RPLP0, RPN1, RPN2, RPS14, RPS21,
RPS27A, RPS3A, RPS6, RPS6KA1, RPS6KA2, RPS6KA3, RPS6KA4, RPS6KA5, RPS6KA6, RPS6KB1, RPS6KB2, RPS6KC1, RPS6KL1, RPSA, RPSA2, RPTOR, RRAD, RRAS, RRAS2, RRM2, RSF1, RSU1, RTCB, RTKN, RTL10,
RTRAF, RUNDC3A, RUNX1T1, RUNX2, RUNX3, RUVBL1, RUVBL2, RXRA, RXRB, RXRG, RYK, RYR1, S100A12, S100A3, S100A4, S100A7, S100A8, S100B, S1PR1, S1PR2, S1PR3, S1PR4, S1PR5, SAA1, SACM1L,
SAG, SARM1, SCAND3, SCARB1, SCD, SCEL, SCGB1A1, SCN10A, SCN8A, SCN9A, SCNN1B, SCNN1G, SCRG1, SCRIB, SCX, SDC1, SDC2, SDC3, SDC4, SDCBP, SDHA, SDHB, SDHC, SDHD, SDK1,
SDK2, SEC16A, SEC61B, SELE, SELL, SELP, SELPLG, SEMA3A, SEMA3B, SEMA3C, SEMA3D, SEMA3E, SEMA3F, SEMA3G, SEMA4A, SEMA4B, SEMA4C, SEMA4D, SEMA4F, SEMA4G, SEMA5A, SEMA5B, SEMA6A, SEMA6B, SEMA6C,
SEMA6D, SEMA7A, SENP1, SENP3, SENP6, SENP7, SEPTIN11, SEPTIN2, SEPTIN5, SEPTIN7, SERPINA1, SERPINB2, SERPINB3, SERPINB5, SERPINB8, SERPINE1, SERPINE2, SET, SETD2, SETDB1, SETSIP, SF1, SF3A3, SFN, SFPQ,
SFTPB, SGIP1, SGK1, SGK2, SGK3, SGTA, SGTB, SH2B1, SH2D3A, SH2D3C, SH3BP5, SH3GL2, SH3KBP1, SH3PXD2A, SH3PXD2B, SHANK1, SHANK2, SHARPIN, SHB, SHBG, SHC1, SHC2, SHC3, SHC4, SHH,
SHOC2, SIAH1, SIAH2, SIGIRR, SIGMAR1, SIK1, SIN3A, SIPA1, SIPA1L1, SIPA1L2, SIPA1L3, SIRT1, SIRT2, SIRT3, SIRT4, SIRT5, SIRT6, SIRT7, SIX5, SKIC2, SKIC3, SKIL, SKP1, SKP2, SLAMF6,
SLC11A1, SLC12A2, SLC14A1, SLC1A1, SLC1A2, SLC1A3, SLC25A16, SLC25A19, SLC25A31, SLC25A39, SLC25A4, SLC25A5, SLC25A6, SLC26A8, SLC2A1, SLC2A10, SLC2A12, SLC2A13, SLC2A14, SLC2A2, SLC2A3, SLC2A4, SLC2A6, SLC2A8, SLC30A3,
SLC39A6, SLC3A2, SLC44A2, SLC44A4, SLC44A5, SLC5A1, SLC5A11, SLC5A2, SLC5A3, SLC5A4, SLC5A9, SLC66A1, SLC66A2, SLC6A3, SLC6A4, SLC7A1, SLC7A11, SLC9A1, SLC9A2, SLC9A3, SLC9A4, SLC9A5, SLC9A6, SLC9A7, SLC9A8,
SLC9A9, SLC9B1, SLC9B2, SLC9C1, SLC9C2, SLCO5A1, SLF1, SLIRP, SLITRK4, SLMAP, SLPI, SMAD1, SMAD2, SMAD3, SMAD4, SMAD5, SMAD6, SMAD7, SMAD9, SMAP1, SMAP2, SMARCA2, SMARCA4, SMARCB1, SMG1,
SMN1, SMO, SMPD1, SMPD2, SMTNL2, SMURF1, SMURF2, SMYD1, SMYD2, SMYD3, SMYD4, SMYD5, SNAI1, SNAI2, SNAP23, SNAP91, SNCA, SNCAIP, SNCG, SND1, SNRNP35, SNRNP70, SNTA1, SNX15, SNX18,
SNX33, SNX9, SOCS1, SOCS2, SOCS3, SOCS4, SOCS5, SOCS6, SOCS7, SOD1, SOD2, SOD3, SORBS3, SORT1, SOS1, SOS2, SOST, SOX1, SOX10, SOX11, SOX12, SOX13, SOX14, SOX15, SOX17,
SOX18, SOX2, SOX21, SOX3, SOX30, SOX4, SOX5, SOX6, SOX7, SOX8, SOX9, SP1, SP2, SP3, SP6, SP7, SP8, SP9, SPAG9, SPAM1, SPARC, SPAST, SPATA13, SPEG, SPG7,
SPHK1, SPHK2, SPHKAP, SPI1, SPICE1, SPN, SPON1, SPP1, SPRED1, SPRED2, SPRED3, SPRR3, SPRY1, SPRY2, SPRY3, SPRY4, SPRYD7, SPSB1, SPSB2, SPSB4, SPTAN1, SPTLC1, SPTLC2, SPTLC3, SQSTM1,
SRBD1, SRC, SREBF1, SREBF2, SRF, SRGAP2, SRGAP3, SRI, SRMS, SRPK1, SRPK2, SRPK3, SRPRA, SRRM1, SRSF1, SRSF10, SRSF12, SRSF4, SRSF5, SRSF6, SRSF9, SRXN1, SSH1, SSH2, SSH3,
SSR1, SSR4, SST, ST8SIA2, STAB2, STAT1, STAT2, STAT3, STAT4, STAT5A, STAT5B, STAT6, STC1, STC2, STIM1, STIP1, STK11, STK11IP, STK16, STK17A, STK17B, STK24, STK25, STK26, STK3,
STK32A, STK32B, STK32C, STK33, STK35, STK38, STK38L, STK39, STK4, STK40, STKLD1, STMN1, STMN2, STRADA, STS, STUB1, STX1A, STX2, STYK1, STYX, STYXL1, STYXL2, SUB1, SUCLG1, SUCLG2,
SUFU, SUGT1, SULF1, SULF2, SULT2B1, SUMF2, SUMO1, SUMO2, SUMO3, SUMO4, SUOX, SUPT20H, SUPT3H, SUPT4H1, SUPT5H, SUPT6H, SUV39H1, SYCP1, SYK, SYN1, SYNE2, SYNGAP1, SYNJ1, SYNJ2, SYNPO,
SYP, SYT1, TAB1, TAB2, TAB3, TAC1, TAC3, TACR1, TADA2A, TADA2B, TAGLN, TAGLN2, TANC1, TANC2, TANK, TARDBP, TBC1D4, TBC1D7, TBCE, TBK1, TBL1X, TBL1XR1, TBP, TBX1, TBX2,
TBX21, TBX3, TCEA1, TCEA2, TCEA3, TCF3, TCF7L2, TCFL5, TCHP, TCIRG1, TCL1A, TCL1B, TCOF1, TCP1, TEAD1, TEAD2, TEAD3, TEAD4, TEC, TEK, TEN1-CDK3, TENT4A, TERT, TES, TESC,
TESK1, TESK2, TFAM, TFAP2A, TFCP2, TFE3, TFEB, TFEC, TFG, TFRC, TG, TGFA, TGFB1, TGFB1I1, TGFB2, TGFB3, TGFBI, TGFBR1, TGFBR2, TGFBR3, TGIF1, TGM1, TGM2, TGM5, TGM6,
TH, THBD, THBS1, THBS2, THBS3, THBS4, THOC5, THPO, THRA, THRB, THY1, TIA1, TIAL1, TIAM1, TIAM2, TICAM1, TIE1, TIMELESS, TIMM10, TIMP1, TIMP2, TIMP3, TIPIN, TIRAP, TJP1,
TJP2, TK1, TKT, TKTL1, TKTL2, TLE1, TLE3, TLE4, TLN1, TLR1, TLR10, TLR2, TLR3, TLR4, TLR5, TLR6, TLR7, TLR8, TLR9, TLX1, TMEM106B, TMEM132D, TMSB4X, TMTC1, TNF,
TNFAIP3, TNFRSF10A, TNFRSF10B, TNFRSF10C, TNFRSF10D, TNFRSF11A, TNFRSF11B, TNFRSF12A, TNFRSF13B, TNFRSF13C, TNFRSF1A, TNFRSF1B, TNFRSF25, TNFRSF4, TNFRSF8, TNFSF10, TNFSF11, TNFSF12, TNFSF13B, TNFSF15, TNIK, TNIP1, TNIP2, TNIP3, TNKS,
TNKS2, TNNI3K, TNNT1, TNNT2, TNNT3, TNP1, TNS1, TNS2, TNS3, TNS4, TOB1, TOLLIP, TOM1, TOM1L1, TOM1L2, TONSL, TOP1, TOP2A, TOP2B, TP53, TP53BP1, TP53BP2, TP53INP1, TP63, TP73,
TPH1, TPM1, TPM3, TPM4, TPO, TPPP, TPR, TPTE, TPTE2, TPX2, TRA2A, TRA2B, TRADD, TRAF1, TRAF2, TRAF3, TRAF4, TRAF5, TRAF6, TRAF7, TRAFD1, TRAK1, TRAP1, TRAPPC1, TRAPPC4,
TRDN, TREH, TREM1, TREM2, TRH, TRIB1, TRIB2, TRIB3, TRIM13, TRIM23, TRIM24, TRIM25, TRIM32, TRIM33, TRIM63, TRIM72, TRIO, TRIP10, TRIP11, TRIP12, TRIP13, TRIP6, TRNAU1AP, TRPA1, TRPC1,
TRPC3, TRPC6, TRPM1, TRPM2, TRPM7, TRPS1, TRPV1, TRPV4, TRRAP, TSC1, TSC2, TSC22D3, TSG101, TSHB, TSHR, TSKU, TSLIG3A, TSLIG3B, TSLP, TSN, TSPEAR, TSPYL1, TSPYL2, TSPYL4, TSPYL5,
TSPYL6, TSSK1B, TSSK2, TSSK3, TSSK4, TSSK6, TTBK1, TTC33, TTC39A, TTC39B, TTN, TTR, TUBA1A, TUBA1B, TUBA1C, TUBA3C, TUBA3D, TUBA3E, TUBA4A, TUBA8, TUBAL3, TUBB, TUBB1, TUBB2A, TUBB2B,
TUBB4A, TUBB4B, TUBB8, TUBB8B, TUBD1, TUBE1, TUBG1, TUBG2, TUBGCP2, TUBGCP3, TUBGCP4, TUBGCP6, TUFM, TWIST1, TWIST2, TXK, TXN, TXN2, TXNDC2, TXNDC5, TXNDC8, TXNDC9, TXNIP, TXNL1, TXNRD1,
TXNRD2, TYK2, TYMP, TYMS, TYR, TYRO3, TYROBP, TYRP1, U2AF1, U2AF1L4, UACA, UBA1, UBB, UBC, UBE2A, UBE2B, UBE2C, UBE2D1, UBE2D2, UBE2D3, UBE2D4, UBE2E1, UBE2E2, UBE2E3, UBE2G1,
UBE2I, UBE2J1, UBE2K, UBE2L3, UBE2L6, UBE2N, UBE2O, UBE2R2, UBE2S, UBE2T, UBE2U, UBE2V1, UBE2W, UBE2Z, UBE3A, UBE3B, UBE3C, UBR5, UBTF, UBXN7, UCHL1, UCN, UCN2, UCN3, UCP1,
UCP2, UCP3, UGDH, UGT2B17, UHMK1, ULK1, ULK2, ULK3, UMOD, UMPS, UNC13D, UNC5B, UNC5C, UNG, UQCRC1, UQCRC2, UQCRQ, UROD, USF1, USF2, USH1G, USP10, USP32, USP6NL, USP7,
USP9X, UTS2, VAMP3, VAPA, VAPB, VARS1, VARS2, VASP, VAT1, VAV1, VAV2, VAV3, VCAM1, VCAN, VCL, VCP, VDAC1, VDAC2, VDAC3, VDR, VEGFA, VEGFB, VEGFC, VEGFD, VGF,
VHL, VIL1, VIM, VIP, VIPR1, VIPR2, VKORC1L1, VLDLR, VPS26A, VPS35, VRK1, VRK2, VRK3, VTA1, VTN, VWCE, VWF, WAS, WASF1, WASF2, WASF3, WASL, WDFY2, WDFY3, WDR13,
WDR27, WDR31, WDR38, WDR49, WDR5, WDR5B, WDR83, WDR88, WDR90, WDTC1, WEE1, WEE2, WFDC1, WIPF1, WNT1, WNT2, WNT2B, WNT3, WNT3A, WNT4, WNT5A, WNT5B, WNT9A, WNT9B, WSB1,
WSB2, WSCD1, WSCD2, WT1, WTIP, WWC1, WWC2, WWC3, WWOX, WWP1, WWP2, WWTR1, XBP1, XDH, XIAP, XPO1, XPO5, XPO6, XRCC3, XRCC6, YAP1, YARS1, YBX1, YBX3, YEATS4,
YES1, YME1L1, YPEL1, YWHAB, YWHAE, YWHAG, YWHAH, YWHAQ, YWHAZ, YY1, YY2, ZAP70, ZBTB16, ZBTB17, ZBTB18, ZBTB24, ZBTB32, ZBTB42, ZC3H12A, ZC3HAV1, ZC3HC1, ZCRB1, ZEB1, ZEB2, ZFP1,
ZFP36, ZFP36L1, ZFP36L2, ZFP42, ZFP64, ZFP91, ZFPM2, ZFX, ZHX2, ZIC1, ZIC3, ZKSCAN3, ZKSCAN7, ZMIZ1, ZMYM3, ZMYND11, ZMYND15, ZNF135, ZNF148, ZNF185, ZNF189, ZNF217, ZNF22, ZNF224, ZNF236,
ZNF239, ZNF280A, ZNF32, ZNF322, ZNF33A, ZNF382, ZNF384, ZNF398, ZNF410, ZNF418, ZNF436, ZNF44, ZNF501, ZNF541, ZNF569, ZNF618, ZNF629, ZNF699, ZNF77, ZNF777, ZSCAN1, ZSCAN16, ZYX
